# chromosome passenger complex localization to spindle midzone

Organism: Rattus norvegicus
Source: Gene Ontology annotations
Aspect: biological process
Evidence codes: IEA electronic annotation; ISO sequence orthology; ISS sequence or structural similarity

A cellular protein complex localization that acts on a chromosome passenger complex; as a result, the complex is transported to, or maintained in, a specific location at the spindle midzone. A chromosome passenger complex is a protein complex that contains the BIR-domain-containing protein Survivin, Aurora B kinase, INCENP and Borealin, and coordinates various events based on its location to different structures during the course of mitosis. The spindle midzone is the area in the center of the spindle where the spindle microtubules from opposite poles overlap.

Genes annotated directly (1):
- Klhl21 (kelch-like family member 21): involved in, ISS; IEA; ISO

Identifier: GO:0035853
Synonyms: chromosomal passenger complex localization to spindle midzone; chromosome passenger complex localisation to spindle midzone; chromosome passenger complex localization to central spindle; chromosome passenger complex localization to spindle equator; CPC complex localization to spindle midzone; CPC localization to spindle midzone
Parent terms: is a protein-containing complex localization; is a protein localization to cytoskeleton
